hypochromic anemia
Rattus norvegicus, Alliance of Genome Resources disease annotations

An anemia that is characterized by a decrease in the ratio of the weight of hemoglobin to the volume of the erythrocyte. As a result, the red cells have an area of central pallor which is increased in size. The leading cause is iron deficiency.

Identifier: DOID:11759
Synonyms: chloroses; chlorosis; hypochromic anemias
Parent terms: is a anemia
Child terms with annotated genes: hypochromic microcytic anemia (24)
Evidence codes: IAGP association of genotype and phenotype; IEA electronic annotation

Associated genes (1):
- Slc11a2 (solute carrier family 11 member 2): implicated via orthology, IEA based on SLC11A2 (Hsa) | implicated, IAGP PMID:9448300

Further genes annotated to more specific terms (23):
Alas2 App Atp7a C1qa Crp Cst3 Fn1 Gpx1 Gsr Hamp Hfe Hp Il6 Ireb2 Itga2 Kat5 Mb Pon1 Slc40a1 Slc4a1 Tf Tfrc Tnf
